NONHSAG009406
Homo sapiens, miEAA, NPInter precursor

microRNAs (4):
- hsa-mir-196a-2
- hsa-mir-206
- hsa-mir-222
- hsa-mir-6838
